microRNA: gga-miR-30b-5p
Species: Gallus gallus
Database: miRDB v6.0
Method: targets predicted by MirTarget, scored from 50 to 100; a score above 80 is most likely real

Predicted targets, score 80 to 90 (243):
A1CF, AACS, ADGRA2, AGR2, AIDA, AKT1, ALG1, ALG10, AQP3, ARHGEF3, ARHGEF6, ARID4B, ARL6IP5, ASPA, ASXL3, ATAD2B, ATL2, ATP2A2, ATP2B1, ATRN, B4GALT6, BCOR, BNC2, BOD1, BORA,
BTBD10, CACHD1, CACNB2, CACYBP, CAPN5, CAPN7, CARS, CBX7, CCDC88A, CCSAP, CDCP1, CEP112, CEP170B, CEP19, CERT1, CETN2, CSNK1A1, CYP1B1, DCLRE1A, DCUN1D4, DDX11, DEPDC1, DGKQ, DLG5, DNAJC13,
DZIP1, EED, ELMOD2, ELOVL5, EPC2, EPG5, EPHA10, ESM1, ESYT3, F2R, FA2H, FAM110B, FAM46D, FBXL17, FOXO6, FUCA2, G3BP2, GABRA1, GALNT2, GLCCI1, GLCE, GPATCH11, GPR180, GRB10, GXYLT1,
HEG1, HMG20A, HMGB3, HOXA1, IL1RAPL2, INO80D, INPP5F, IP6K3, KCNQ5, KLF13, KLF9, KLHL32, LATS2, LGR5, LOC100857197, LOC101748521, LOC107051846, LOC427933, LONRF1, LRRC8D, LSM14B, LY86, MAML1, MAP3K13, MAPK1IP1L,
MEX3D, MFSD6, MICU2, MIEF2, MIER2, MOB4, MTMR8, MTMR9, MTTP, MYO16, NABP1, NALCN, NAV3, NBN, NCBP2, NF1, NR3C1, NR6A1, NTRK2, NUFIP2, NUS1, OGN, PANK3, PARG, PARK2,
PARVB, PAWR, PCDH10, PCDH17, PDCD10, PDCD5, PDSS1, PGRMC1, PHACTR2, PIP4K2B, PJA2, PKNOX2, PLCH1, PLCXD3, PLXNA2, PNPLA3, POLR3G, PPID, PRPF40A, PTP4A1, PTPDC1, PTPN13, PTPN2, PTPRM, PUS10,
PUS7L, QKI, RAB23, RAB8A, RABGAP1, RAI14, RALYL, RAP1B, RAP2A, RAPGEF2, RASA2, RASEF, RBFOX1, RCOR1, RFX7, RGS9BP, RHBDD2, RHOG2, RIT1, RNF111, RNF114, RNF14, RNF220, RXFP1, SACK1B,
SACK1F, SALL4, SAMD8, SATB1, SCN8A, SEC61A2, SEMA3A, SEMA6B, SEMA6D, SEPTIN4, SERAC1, SGCD, SH2B3, SH3BGRL, SH3D19, SHISA2, SIK3, SIX1, SLC18A2, SLC25A25, SLC35A3, SLC35F3, SLCO5A1, SLIT1, SMAP1,
SNAI2, SNAP47, SOCS3, SOS1, SOX13, SOX3, SOX30, SPATA6, SSH2, STIL, STK10, SUPT3H, SYP, TAOK1, TBL1XR1, TCFL5, TENM1, THRB, TLL2, TMCO3, TMEFF1, TMEM41B, TMEM47, TMOD2, TNRC6C,
TRIM2, TRIM23, TRIO, TXNDC5, TYR, UBE2D3, UBE2V2, UBN2, VPS26B, WDR44, WIPF1, YPEL2, YTHDF2, ZBTB10, ZBTB18, ZMYND8, ZNF365, ZNF592

Predicted targets, score 90 to 100 (248):
ABAT ABRACL ACTC1 ADAMTS5 ADAMTS6 ADAMTS9 ADCY7 ADGRA3 ADGRD1 ADRA1D AMOTL2 ANAPC10 ANKHD1 ANKRD17 ANKRD26 AP3S1 APBA1 ARHGAP11B ARID4A ATOSA ATP6V1C1 ATVR1 BECN1 BICDL1 BNC1
BNIP3L BRD10 C2CD2 CADM2 CALD1 CAND1 CAPZA1 CARF CBLB CCDC6 CCNK CCNT2 CD99L2 CDC37L1 CHD1 CHD7 CHKA CHL1 CHST1 CHSY1 CLOCK CNOT9 CPSF6 CRKL CSMD3
CUL2 CYRIA DCBLD1 DDAH1 DENND4A DESI2 DLGAP4 DLL4 DPYSL2 EDEM3 EDNRA EML4 EPB41L3 ERG ESCO1 FAM124A FAM199X FAM91A1 FGD6 FHIP2A FIGN FNIP2 FRZB FST FZD3
GALNT1 GALNT7 GATM GCLC GDNF GFPT2 GIGYF2 GLIPR2 GNG10 GPR160 GRHL1 GSKIP GYG2 HBS1L HCFC2 HDAC9 HIC2 HSFX2 HSPD1 IRF4 IRX4 ITPK1 KCTD7 KDM3A KIAA0930
KIF3B KLF10 KLHL20 KLHL28 KLHL42 KMT2C KSR1 LANCL3 LARGE1 LARP1B LGI1 LHX8 LIN28B LNPK LOC422106 LRCH2 LRP6 LRRC17 LRRC40 MAD2L1BP MAN1A2 MANEAL MAP3K7 MARCHF1 MARCHF8
MAST4 MBNL3 MIER3 MMD NAALADL2 NADK NAPEPLD NCAM1 NDEL1 NDNF NEDD4 NEIL3 NFATC3 NR4A2 NR5A2 NRBF2 NRG3 NT5C1B NT5E ORAI2 OTUD6A PAPOLB PAXBP1 PCGF3 PDE7A
PDIA5 PFN2 PGP PHTF2 PIP4K2A PLAGL2 PLPPR4 PLXNC1 PNISR PPARGC1A PPIP5K2 PPP1R12A PPP1R9A PPP3CA PPP3R1 PPTC7 PRDM1 PRICKLE1 PROSER1 PSMD5 R3HDM1 RASA1 RASD1 RASGEF1B REEP3
RFX6 RHOB RNF165 ROPN1L RORA RRAD RTKN2 RUNX3 SCAMP4 SCN2A SCN3A SCN5A SEC23A SETD5 SETD7 SGCB SHOC2 SLC1A2 SLC30A4 SLC35F4 SLC4A7 SLC7A10 SNX16 SOCS1 SON
SP4 SPAST SRD5A1 SRP54 SRSF7L SSBP2 STAC STIM2 STK17B STK39 STOX2 STX2 TAF4B TBC1D15 TBC1D2B TDG TENM3 TENT5A TFDP1 THAP12 TM9SF2L TMCC1 TNFRSF19 TRABD TRIL
TTLL7 TTPA TWF1 UBAC1 UBE2J1 UBE3C VAT1L VRK1 WDR7 WNT8A WWP1 XPO1 YAF2 YOD1 ZCCHC2 ZCCHC24 ZDHHC17 ZDHHC21 ZNF488 ZNF521 ZNF608 ZNF827 ZNRF1

Transcript models since retired from RefSeq, score 80 or more (330):
XM_015282815, XM_015294493, XM_015281326, XM_015276174, XM_015281423, XM_015296702, XM_015274758, XM_015281323, XM_015282485, XM_015301124, XM_422137, XM_015290375, XM_015278247, XM_015291944, XM_015290881, XM_015280325, XM_015281222, XM_004941184, XM_015291140, XM_015299519, XM_015291967, XM_015290497, XM_015278639, XM_004945338, XM_015278214,
XM_015297934, XM_015294593, XM_015283899, XM_015300016, XM_015288382, XM_015283791, XM_015280187, XM_015298038, XM_015283299, XM_015275703, XM_015294568, XM_015290127, XM_015278253, XM_015296458, XM_015284677, XM_015287868, XM_015275137, XM_015292209, XM_015279225, XM_415769, XM_015293158, XM_015294594, XM_015281226, XM_015274753, XM_015285323,
XM_015287343, NM_204265, XM_015278254, XM_004943933, XM_015286588, XM_015291945, XM_015298040, XM_015278888, XM_015282570, XM_004938794, XM_015287468, XM_015281950, XM_015281573, XM_015278246, XM_003640519, XM_015275736, XM_015288380, XM_015276501, XM_015278887, XM_015296290, XM_015282804, XM_015281424, XM_413805, XM_015289635, XM_015278245,
XM_015285327, XM_015293519, XM_015286586, XM_015287456, XM_015275735, XM_416117, XM_015291900, XM_015282680, XM_015281029, XM_004942659, XM_015289630, XM_015289633, XM_015275138, XM_015282684, XM_015282763, XM_415853, XM_015285284, XM_004937731, XM_001234746, XM_015289631, XM_015285324, XM_015276516, XM_015276517, XM_015282565, XM_015291879,
XM_015276927, XM_004944723, XM_015275135, XM_004946673, XM_015298041, XM_015298118, XM_015290999, XM_015291902, XM_015288602, XM_015282800, XM_015298033, XM_015294488, XM_015295845, XM_004941182, XM_015284051, XM_015285297, XM_015285296, XM_015298034, XM_421946, XM_015278248, XM_015281951, XM_015289907, XM_015291942, XM_015294595, NM_001031236,
XM_004939343, XM_015276104, XM_015289634, XM_015282797, XM_015288654, XM_015292524, XM_015287863, XM_015281430, XM_015281427, XM_015288827, XM_015292523, XM_015298037, XM_015279525, XM_015284488, XM_015300256, XM_015281400, XM_015298036, XM_004936967, XM_015288603, XM_015281223, XM_015291940, XM_015290133, XM_015278509, XM_004945340, XM_015296701,
XM_015292248, XM_015293945, XM_015290134, XM_015287865, XM_015289356, XM_015280105, XM_004942276, XM_015278653, XM_015281043, XM_004941185, XM_003640497, XM_015294032, XM_015281390, XM_015275134, XM_015284681, XM_015290220, XM_418870, XM_015290878, XM_015292214, XM_015287860, XM_004949695, XM_015296394, XM_004941226, XM_004945336, XM_015287771,
XM_015281227, XM_015276556, XM_015286366, XM_416008, XM_015276502, XM_015294111, XM_015281790, XM_015282803, XM_015290619, XM_015297933, XM_015290670, XM_004936566, XM_015287862, XM_015281657, XM_015289636, XM_015288805, XM_015297001, XM_015298035, XM_015300252, XM_015278243, XM_015275136, XM_015281336, XM_419832, XM_015288799, XM_015285295,
XM_015289393, XM_015289911, XM_418719, XM_015295785, XM_015282324, XM_015293518, XM_015276060, XM_015287342, XM_015282801, XM_015284829, XM_417306, XM_004945080, XM_015281954, XM_015281229, XM_015285083, XM_015287861, XM_419890, XM_015275786, XM_015276553, XM_015285328, XM_015294113, XM_015295709, XM_015292210, XM_015281656, XM_015276056,
XM_015276370, XM_015281224, XM_015288381, XM_004935478, XM_015281426, XM_015289621, XM_015284053, XM_015291966, XM_015291665, XM_015288384, XM_015292212, XM_015281040, XM_015287921, XM_004945308, XM_015300012, XM_015285321, XM_004938330, XM_422725, XM_015281921, XM_015288794, XM_015285326, XM_015296103, XM_015291057, XM_015290131, XM_015276055,
XM_420402, XM_004937723, XM_015288442, XM_015281955, XM_015285697, XM_015281325, XM_015282686, XM_015291901, XM_015291898, XM_015277581, XM_015294033, XM_015276555, XM_015281920, XM_422352, XM_015278496, XM_015288652, XM_004937533, XM_004941065, XM_015289358, XM_015290229, XM_015277387, XM_015282582, XM_015287389, XM_015282683, XM_015275133,
XM_015285322, XM_015276519, XM_004937722, XM_015294110, XM_015298043, XM_015291937, XM_015297936, XM_015288813, XM_015294492, XM_004939868, XM_015285325, XM_015276503, XM_015276175, XM_015277389, XM_015291899, XM_015285438, XM_015285293, XM_015287867, XM_015276499, XM_015291941, XM_015278249, XM_015280667, XM_015281048, XM_015300015, XM_015281338,
XM_015294589, XM_015295784, XM_015282543, XM_015282814, XM_004942633, XM_015285439, XM_015278889, XM_004937725, XM_015295846, XM_015284841, XM_015287866, XM_015290132, XM_015291975, XM_003642990, XM_015278255, XM_015281228, XM_015297011, XM_015282802, XM_015276500, XM_015291052, XM_015288379, XM_015291947, XM_015276054, XM_015276371, XM_015281230,
XM_004946854, XM_015275139, XM_015291943, XM_420039, XM_015282682
